# RNA Polymerase I Core Promoter Sequence-Specific DNA Binding (GO:0001164)

Organism: Homo sapiens
Source: Enrichr library GO Molecular Function 2026
Set type: genes annotated to a Gene Ontology molecular function
Resource: http://www.geneontology.org/

Genes (9):
TAF1C, SMARCA4, BAZ2A, UBTFL1, TBP, SMARCB1, UBTF, TAF1B, RRN3
